DNM2 messenger RNA (DNM2 mRNA)
Therapeutic Target Database, clinical trial target

Gene: DNM2
Class: mRNA target
EC number: EC 3.6.5.5
Function: Microtubule-associated force-producing protein involved in producing microtubule bundles and able to bind and hydrolyze GTP. Plays a role in the regulation of neuron morphology, axon growth and formation of neuronal growth cones (By similarity). Plays an important role in vesicular trafficking processes, in particular endocytosis. Involved in cytokinesis. Regulates maturation of apoptotic cell corpse-containing phagosomes by recruiting PIK3C3 to the phagosome membrane (By similarity).

Drugs by highest clinical status
Phase 2: IONIS-DNM2-2.5Rx
Phase 1/2: DYN101
